Organism: Gallus gallus
Source: Gene Ontology annotations
Aspect: biological process
Evidence codes: IEA electronic annotation

Genes annotated directly (1):
- SHH (sonic hedgehog): involved in, IEA

GO term: positive regulation of sclerotome development
Any process that increases the rate, frequency, or extent of the progression of the sclerotome over time, from its initial formation to the mature structure. The sclerotome is the portion of the somite that will give rise to a vertebra.
Identifier: GO:0061189
Parent terms: is a positive regulation of developmental process; is a regulation of sclerotome development
Regulates: positively regulates sclerotome development
